Transcription factor: Scr (Sex combs reduced)
Species: Drosophila melanogaster
Database: TFLink, small-scale evidence

Targets (1):
- lab (labial): electrophoretic mobility shift assay [REDfly]; PMID 20965965, 20398649
